GWAS Catalog 2025
Organism: Homo sapiens
Source: Enrichr
Each entry lists genes mapped to variants associated with a trait.

FGGY, LRP1, ZNF804A, PHACTR1, LNX1 (CERVICAL ARTERY DISSECTION)
RNF6, WASF3, CDK8, NEBL, PCDH15 (SPORADIC PITUITARY ADENOMA)
POLR1F, MTHFR, CD2AP, MFN2, CHMP1A (PLASMA HOMOCYSTEINE LEVELS)
RBFOX1, LPP, SULF1, ARHGAP24, PTPRG, SGCD, VTI1A (EVENING VS. MORNING CHRONOTYPE (SMEQ SCORE))
SUPT3H, MGP, ENPP3, ERP27, CCDC91, FAT3, CDC5L (OSTEOARTHRITIS OF THE HAND)
RSPO4, TRIQK, CIBAR1, PSMF1, DIRAS2, VSTM2A, ANGPT4 (LOGICAL MEMORY (IMMEDIATE RECALL) IN ALZHEIMERS DISEASE DEMENTIA)
EIPR1, ADAMTS20, GMDS, CRPPA, PRICKLE1, MYT1L (IMPULSIVITY (NON-PLANNING))
FTO, RHBDL2, CYP1A1, FAM81B, AHR (SWEET BEVERAGE CONSUMPTION)
STX1B, BCL7C, SNCA, ASH1L, APOE (DEMENTIA WITH LEWY BODIES)
MCTP2, RIOK2, AEBP2, TACC1, PLEKHA5 (CHRONIC MOUNTAIN SICKNESS)
SP5, EDAR, ADGRG6, FOXL2, MRPS22 (LOBE SIZE)
FHIT, SMCHD1, PAPPA, SLC22A24, KCNJ4 (CONOTRUNCAL HEART DEFECTS)
SLC24A4, IRF4, KITLG, TPCN2, MC1R, OCA2, HERC2 (LIGHT VS. DARK HAIR COLOR)
SLC32A1, ZNF800, LEP, COBLL1, KLF14, FTO, GCKR, CCNL1 (CIRCULATING LEPTIN LEVELS)
TSPO2, PSCA, UNC5CL, MUC1, ASH1L, PRKAA1 (NON-CARDIA GASTRIC CANCER)
IGF2, NR5A2, NOTCH1, DOCK5, GNRH1, PGR, INS-IGF2, FSHB (LENGTH OF MENSTRUAL CYCLE)
CYP2C9, CYP4F2, CYP2C18, CYP2C19, CACNA1C, CYP2C8, VKORC1 (WARFARIN MAINTENANCE DOSE)
KIAA1958, SCHIP1, PHF14, IQCJ-SCHIP1, PDZD2 (SELF-REPORTED CHILDHOOD ASTHMA IN ADULT SMOKERS)
CCR3, H2AC6, TEAD4, UBXN2B, A1CF, CCR1 (NARCOLEPSY WITH CATAPLEXY)
TMEM167A, COMP, TLR4, MRC1, XRCC4, CSMD1 (OSTEOARTHRITIS BIOMARKERS)
DGKD, KLF9, LMAN2, MYO18B, ERCC5, BIVM-ERCC5 (URINARY CALCIUM EXCRETION)
ZFPM2, LRP12, MASP1, BEND4, SHISA3, RTP4, GOT2, CDH9 (IMPULSIVITY (ATTENTIONAL))
MSH5, TRPM8, LRP1, RABGAP1L, MAPT (MEDICATION USE (ANILIDES))
ELAVL2, PI4KA, ACSL1, ARL8B, CSAD, KIF18A (FULMINANT TYPE 1 DIABETES)
TLR10, P2RX1, EFCAB12, METTL22, TLR1, TNPO3, MBD4, IFT122 (SYSTEMIC SCLEROSIS (ANTI-TOPOISOMERASE-POSITIVE))
TAFA2, TFAP2C, FAM13A, SCLT1, NUF2, HHIP, CHRNA3, RIN3 (CHRONIC OBSTRUCTIVE PULMONARY DISEASE (MODERATE TO SEVERE))
CUX1, UROC1, SIM2, ASIC2, WWC1, ERICH5, LRRC4C (CEREBELLUM CORTEX VOLUME)
FHIT, SPTBN1, MGLL, MARCHF1, EPB41L2, ABTB3 (PARS TRIANGULARIS VOLUME)
GRIN2B, CNTN4, DNAH11, KCNT2, FRMD6, SELP, NCR2, MGST3 (TOTAL VENTRICULAR VOLUME)
FOXE1, SEPTIN11, PCNX2, VAV3, FHIT, MSRB3, NRG1, NKX2-1 (PAPILLARY THYROID CANCER)
DENND4B, SLC39A1, GATAD2B, EPB41L2, FMO3 (LENTIFORM NUCLEUS VOLUME)
BICD1, CDH6, PARD3, ADARB2, CSMD1 (EMPHYSEMA-RELATED TRAITS)
EMSY, TMEM232, EPS15, LRRC32, ABL2, IL2, DNAH5, TMEM108 (IGE GRASS SENSITIZATION)
IRF4, EXOC2, SLC45A2, MC1R, OCA2, HERC2 (BLACK VS. RED HAIR COLOR)
NAALADL2, EMP2, TCHP, ANKRD13A, GIT2, OPTC (METABOLITE LEVELS (MHPG))
SH2D4B, ADCY2, SOX6, SLC44A5, SMARCAD1, MTRR, PDE4DIP (CAPECITABINE SENSITIVITY)
BUD13, APOA5, TRIB1, LPL, GCKR, ZPR1 (TRIGLYCERIDES-BP (TG-BP))
TCF4, SLC25A22, PTPRG, KANK4, CFH, ATP1B1, LAMC1 (FUCHSS CORNEAL DYSTROPHY)
BRINP3, KCNB2, PDE4B, SPACA1, SLIT2 (ECHOCARDIOGRAPHIC TRAITS)
ACTL7A, UXS1, GIGYF1, KSR2, CCDC102B, EPO, TMPRSS5, POP7 (PURSUIT MAINTENANCE GAIN IN PSYCHOTIC DISORDERS)
